Glomerulonephritis with Isolated C3 Deposits and Factor H Deficiency
Homo sapiens, Rat Genome Database disease ontology annotations

Identifier: DOID:9003092
Synonyms: Membranoproliferative Glomerulonephritis, Type Ii, With Complement Factor H Deficiency; MPGN II with Complement Factor H Deficiency
Parent terms: is a membranoproliferative glomerulonephritis
Evidence codes: IAGP association of genotype and phenotype; ISO sequence orthology

Genes annotated directly (1):
- CFH (complement factor H): IAGP PMID:17517971; ISO PMID:17517971
